# ASCL5 (achaete-scute family bHLH transcription factor 5)

Organism: Homo sapiens
Source: ChEA3 tissue library, lymphatic
Content: genes co-expressed with the factor in samples of this tissue

Co-expressed genes (300):
AP005242.1 HMGB1P35 GS1-124K5.8 TMEM202 GS1-600G8.4 RP11-369J21.13 ACOT6 PCBP2P1 ZNF705EP ESRRAP2 RP3-511B24.5 RNY4P13 RP11-23J9.6 CSPG4P5 AC007875.2 XXBAC-BPG32J3.20 OR5BK1P ST7 SEPTIN14P19 C1QTNF9B PPP1R2B RP11-244E17.1 SMIM2 RP11-113C12.4 GCSHP3
ATE1OSP CATSPERZ AC016582.2 CCDC150P1 RP11-553K23.2 NR2E3 MRPL35P3 RP11-763B22.3 INCA1 RP11-111F5.5 RP11-84A14.6 NUPR2 ERVMER34-1 RPL23AP87 ALX3 CCDC196 C16orf82 PRM1 CXorf51B PPP1R2P1 MATN1 AC004381.8 CTD-2666L21.1 RP11-407P15.1 ABHD16A
CSAG3 TRPC5OS RP11-505K9.4 RP11-104G3.2 RP11-74M13.5 RP11-402G3.3 ANKRD18CP RAB3A ALG1L2 CCDC192 AC068279.3 RP11-108M9.5 RPSAP65 ANKRD20A5P SCAMP1 AC010547.9 GPR79P RPL23AP34 PPP1R2 CCDC180 AC009120.3 RP11-402G3.5 RP11-77K12.5 SMURF2P1 ZBTB45P1
LRRC7 ZBTB45P2 BMS1P4 MICE TMEM191A STRIP1 RAB40AL RP11-55J15.2 ADAM7 GNRHR RP11-249L12.1 H2BC1 RP11-453E17.3 ZFP90 RP11-236F9.2 AF011889.5 RP11-27I1.4 PFN1P3 TSSK1B TUBA3C RP11-50E11.2 DAQB-331I12.15 RP11-382B18.5 RBBP4P2 HCG27
RP11-128B16.5 RP11-343C2.7 PDXDC1 AC096579.13 ADAM20P1 OR8T1P RP11-574E24.3 NOL12 PKD1L3 CTD-2313N18.7 DNAAF4 BX004987.1 AC007272.3 LINC00674 RP11-403I13.9 SRP54-AS1 RP11-756A22.7 RP11-141C7.2 TRGV1 RP11-403I13.4 XX-FW81066F1.2 POLDIP2 GLUD1P2 BMS1P7 AC093642.5
GPR162 TSTD3P AC005779.2 CSPG4P10 TMEM191B AC144568.4 GS1-259H13.13 TP53TG3D RP11-23J9.7 RP11-894J14.5 VPS11 RP11-211N8.3 RP11-795F19.5 AC000095.12 RPS21P4 RASA4DP TBC1D14 PDPK2P PDZK1P1 SULT1A2 ZNF518A CTD-2547E10.6 LINC03124 RP11-458D21.5 CST13P
AC213203.1 CDIPTOSP CH17-270A2.2 RP11-69H7.2 RP11-1223D19.1 RP11-495P10.10 RP11-392E22.5 LRRC37BP1 TMC3 INHCAP SEC22B DEFB109B NBPF1 EEF1DP2 RP11-206L10.8 REP15 PARGP1 MRPS31P4 CSPG4P11 LINC00680 GFOD3P PFN1P6 RP3-465N24.5 RPL23AP53 RP13-33H18.1
DEFB109D HSFY2 RP11-123K3.4 RP5-937E21.8 SUGT1P1 FIGNL2 OR7E47P E2F4 MDP1 WEE2 RP11-295P9.13 GS1-114I9.3 RP11-513O17.1 SYNJ2BP-COX16 PARG AC010980.2 CD99P1 AC023908.1 UBE2Q2P1 HCG22 NKX6-2 RFX4 SERGEF CH17-472G23.2 ENPP7P1
BMS1 TNP1 PSPC1P1 RP11-360D2.1 RP11-723O4.3 ARHGEF38 RP1-302G2.5 RP11-231C14.6 ARMH4 SLC30A5 ZDHHC4 BBOF1 PFN1P4 HMGB3P20 VMA12 SMPDL3B SUGT1P3 RP11-43F13.1 LA16C-306E5.2 BEND3P3 CCDC179 ULK4P2 ADAM6 SPNS1 RP11-6L6.2
TRGV2 R3HDM2 UBXN8 SMIM10L2B FAM238A RP3-461F17.3 RP11-266K4.1 PDPR DCP1A CDK3 RP1-37E16.12 ERVK3-1 PDXDC2P CASP8AP2 FAM90A2P RNASE11 RP11-702H23.2 KCNJ13 FER1L5 KIF27 POLR1HASP RP11-475I24.9 MLEC BRD3OS POM121L9P
PAIP2 RP11-215A19.2 PDPK1 FTCDNL1 PTCHD3P1 BMS1P3 RP11-690I21.3 RP11-504P24.3 ZNF550 BMS1P2 RP11-113D6.10 AC092651.1 DDN MGAT2 PRSS51 NKAPP1 C10orf143 TAS2R1 WASHC2EP TDH MRPS31P5 GLUD1P3 OR2C3 MIPEPP3 CWC15
INSL6 ST3GAL1P1 HAPSTR1 RP11-343C2.9 TZMP1 ZBTB45 CFAP99 SDHAP1 ZCCHC18 CR848007.2 EIF4ENIF1 CYP4F25P RP11-755J8.1 PGBD4P3 CAPN3 ZBED1 PFN1P8 RP11-611O2.3 RP13-726E6.2 TPTE ERICH6 CEP164P1 THTPA ZNF883 MRPL46
